Organism: Bos taurus
Source: Gene Ontology annotations
Aspect: biological process
Evidence codes: IBA biological aspect of ancestor; IEA electronic annotation; ISS sequence or structural similarity

Genes annotated directly (3):
- SLC37A1 (solute carrier family 37 member 1): involved in, IEA
- SLC37A2 (solute carrier family 37 member 2): involved in, ISS; IBA
- SLC37A4 (solute carrier family 37 member 4): involved in, IBA

GO term: glucose-6-phosphate transport
The directed movement of glucose-6-phosphate into, out of or within a cell, or between cells, by means of some agent such as a transporter or pore. Glucose-6-phosphate is a monophosphorylated derivative of glucose with the phosphate group attached to C-6.
Identifier: GO:0015760
Parent terms: is a hexose phosphate transport
